alcohol sulfotransferase activity
Canis lupus familiaris, Gene Ontology annotations

Catalysis of the reaction: 3'-phosphoadenosine 5'-phosphosulfate + an alcohol = adenosine 3',5'-bisphosphate + an alkyl sulfate.

Identifier: GO:0004027
Synonyms: alcohol sulphotransferase activity
Parent terms: is a sulfotransferase activity
Aspect: molecular function
Evidence codes: IEA electronic annotation

Genes annotated directly (1):
- SULT1C3 (sulfotransferase family 1C member 3): enables, IEA
